gp9
Homo sapiens, Harmonizome dataset GeneRIF Biological Term Annotations

glycoprotein IX (platelet). This gene encodes a small membrane glycoprotein found on the surface of human platelets. It forms a 1-to-1 noncovalent complex with glycoprotein Ib, a platelet surface membrane glycoprotein complex that functions as a receptor for von Willebrand factor. The complete receptor complex includes noncovalent association of the alpha and beta subunits with the protein encoded by this gene and platelet glycoprotein V. Defects in this gene are a cause of Bernard-Soulier syndrome, also known as giant platelet disease. These patients have unusually large platelets and have a clinical bleeding tendency. [provided by RefSeq, Oct 2008] (NCBI Entrez Gene Database, 2815)

Set type: biological term
Association: gene-biological term associations from literature-supported statements describing functions of genes
Measurement: association by literature curation

Genes (3):
GP1BA, GP1BB, GP9
